formations
Homo sapiens, Harmonizome dataset GeneRIF Biological Term Annotations

Set type: biological term
Association: gene-biological term associations from literature-supported statements describing functions of genes
Measurement: association by literature curation

Genes (8):
KIF16B, CYCS, GDAP1, KLRK1, DCTN1, HLA-G, TP53, LGALS1
